Organism: Mus musculus
Source: Gene Ontology annotations
Aspect: biological process
Evidence codes: IDA direct assay; IEA electronic annotation; IGI genetic interaction; IMP mutant phenotype; ISO sequence orthology

Genes annotated directly (6):
- Thra (thyroid hormone receptor alpha): acts upstream of or within, IMP PMID:10769387
- Ncoa1 (nuclear receptor coactivator 1): involved in, ISO; IEA
- Vmn2r116 (vomeronasal 2, receptor 116): acts upstream of or within, IGI with Esp1 PMID:20596023
- Oxt (oxytocin): involved in, ISO; IEA
- Esp1 (exocrine gland secreted peptide 1): acts upstream of or within, IDA PMID:20596023
- Ncoa2 (nuclear receptor coactivator 2): involved in, ISO

GO term: positive regulation of female receptivity
Any process that activates or increases the receptiveness of a female to male advances.
Identifier: GO:0045925
Synonyms: up regulation of female receptivity; up-regulation of female receptivity; upregulation of female receptivity
Parent terms: is a regulation of female receptivity
